GOMF_GLYCINE_SODIUM_SYMPORTER_ACTIVITY
Mus musculus, MSigDB 2026.2.Mm, GO molecular function

glycine:sodium symporter activity

Exact source: GO:0015375

Members (7):
- Slc6a5 (solute carrier family 6 (neurotransmitter transporter, glycine), member 5)
- Slc6a17 (solute carrier family 6 (neurotransmitter transporter), member 17)
- Slc38a1 (solute carrier family 38, member 1)
- Slc38a4 (solute carrier family 38, member 4)
- Slc38a2 (solute carrier family 38, member 2)
- Slc6a19 (solute carrier family 6 (neurotransmitter transporter), member 19)
- Slc6a9 (solute carrier family 6 (neurotransmitter transporter, glycine), member 9)
